Structure: heart ventricle (part 3 of 3)
Species: Mus musculus
Database: Alliance of Genome Resources curated wild-type expression
Identifier: EMAPA:17331
Parent terms: part of heart
Child terms with annotated genes: bulbar ridge (3); interventricular septum (99); interventricular groove (7); heart left ventricle (176); heart right ventricle (158); trabeculae carneae (20); ventricle endocardial lining (60); ventricle cardiac muscle (231); chordae tendinae (8); heart ventricle wall (14); heart ventricle papillary muscle (2); ventricle compact myocardium (3)
Aspect: anatomical structure

Genes expressed here, continued:
- Vav3: (TS23, RNA in situ) PMID:21267068
- Jph1: (TS22, RT-PCR) PMID:23715556; (TS27, RT-PCR) PMID:23715556; 2 more
- Ctnnb1: (TS22, RNA in situ) PMID:14681479
- Myh3: (TS23, RNA in situ) PMID:21267068
- Pnliprp1: (TS22, RNA in situ) PMID:14681479
- Bnip3: (TS23, RNA in situ) PMID:21267068
- Cbr3: (TS22, RNA in situ) PMID:12466854
- Myh4: (TS23, RNA in situ) PMID:21267068
- S100a10: (TS22, RNA in situ) PMID:14681479
- Tgfb1: (TS23, RNA in situ) PMID:12815630
- Adcy9: (TS22, RNA in situ) PMID:14681479
- Gal: (TS21, immunohistochemistry) PMID:19263439
- Tmprss13: (TS28, knock-in reporter)
- Got1 (glutamic-oxaloacetic transaminase 1, soluble): (TS22, RNA in situ) PMID:14681479; (TS23, RNA in situ) PMID:21267068
- Bace2 (beta-site APP-cleaving enzyme 2): (TS22, RNA in situ) PMID:14681479
- Gtf2ird1: (TS21, immunohistochemistry) PMID:12971990; (TS28, immunohistochemistry) PMID:12971990
- Smc2: (TS22, RNA in situ) PMID:14681479
- Cdc14a: (TS22, RNA in situ) PMID:14681479
- Bin1: (TS26, RT-PCR) PMID:23715556; (TS28, RT-PCR) PMID:23715556; 2 more
- Dnal4: (TS23, RNA in situ) PMID:21267068
- Pdgfra: (TS22, RNA in situ) PMID:14681479; (TS22, RNA in situ) PMID:7502236
- Synpo2l: (TS23, RNA in situ) PMID:21267068; (TS21, RNA in situ) PMID:21948713
- Nudt5: (TS22, RNA in situ) PMID:14681479
- Prkaca: (TS22, RNA in situ) PMID:14681479
- Atp6v1a: (TS22, RNA in situ) PMID:14681479
- Stk10: (TS23, RNA in situ) PMID:21267068
- Atp1a2: (TS28, RT-PCR) PMID:16985003; (TS27, RT-PCR) PMID:16985003; 2 more
- Pcdh1: (TS23, RNA in situ) PMID:18729229
- Fabp3: (TS22, RNA in situ) PMID:14681479; (TS23, RNA in situ) PMID:21267068
- Slamf9 (SLAM family member 9): (TS23, RNA in situ) PMID:21267068
- Cyp4f13: (TS22, RNA in situ) PMID:14681479
- Rps6ka2: (TS22, RNA in situ) PMID:14681479; (TS21, western) PMID:15582777
- Abi3: (TS23, RNA in situ) PMID:21267068
- Tmem50b: (TS22, RNA in situ) PMID:14681479
- Rps6kl1: (TS23, RNA in situ) PMID:21267068
- Nuf2: (TS22, RNA in situ) PMID:14681479
- Slc8a1: (TS28, RT-PCR) PMID:9530817; (TS28, RT-PCR) PMID:16985003; 6 more
- Adgrg6: (TS19, RNA in situ) PMID:37566066
- Foxc1 (forkhead box C1): (TS21, RNA in situ) PMID:10474162
- Pycard: (TS23, RNA in situ) PMID:21267068
- Acad8: (TS22, RNA in situ) PMID:14681479
- Mybpc3 (myosin binding protein C, cardiac): (TS22, RNA in situ) PMID:14681479
- Cacna2d2: (TS28, RT-PCR) PMID:29107716
- Hlf: (TS22, RNA in situ) PMID:14681479
- Klhl4: (TS23, RNA in situ) PMID:21267068
- Lpar4: (TS23, RNA in situ) PMID:21267068
- Hspb8: (TS22, RNA in situ) PMID:14681479
- Gstm2 (glutathione S-transferase, mu 2): (TS22, RNA in situ) PMID:14681479
- Gm19656: (TS24, RT-PCR) PMID:34861058; (TS22, RT-PCR) PMID:34861058; 4 more
- Smoc2: (TS22, immunohistochemistry) PMID:18582461
- Ror1: (TS22, RNA in situ) PMID:14681479
- Ska3: (TS23, RNA in situ) PMID:21267068
- Tnnt1: (TS21, RNA in situ) PMID:11331973
- Golga4: (TS22, RNA in situ) PMID:14681479
- Tbx20 (T-box 20): (TS23, RNA in situ) PMID:21267068; (TS28, RNA in situ) PMID:10940636; 1 more
- Pdk1: (TS22, RNA in situ) PMID:14681479
- Ddx6: (TS28, immunohistochemistry) PMID:41068075; (TS27, immunohistochemistry) PMID:41068075; 1 more
- Dlx3: (TS22, RNA in situ) PMID:14681479
- Spatc1l (spermatogenesis and centriole associated 1 like): (TS22, RNA in situ) PMID:12466854
- Ncor2: (TS19, RNA in situ) PMID:10097068
- Fgf9: (TS19, RT-PCR) PMID:21138976; (TS22, RNA in situ) PMID:14681479; 1 more
- Ywhah: (TS22, RNA in situ) PMID:14681479
- Gas1: (TS22, RNA in situ) PMID:14681479
- Kif4: (TS22, RNA in situ) PMID:14681479
- Kcna5 (potassium voltage-gated channel, shaker-related subfamily, member 5): (TS25, RT-PCR) PMID:16985003; (TS27, RT-PCR) PMID:16985003; 2 more
- Ccnd2 (cyclin D2): (TS27, immunohistochemistry) PMID:22923619; (TS28, immunohistochemistry) PMID:22923619; 2 more
- Impdh2: (TS22, RNA in situ) PMID:14681479
- Mgst1: (TS22, RNA in situ) PMID:14681479
- Abcc8: (TS27, RT-PCR) PMID:16985003; (TS28, RT-PCR) PMID:16985003; 1 more
- Sdhd: (TS22, RNA in situ) PMID:14681479
- Sdhb (succinate dehydrogenase complex, subunit B, iron sulfur (Ip)): (TS22, RNA in situ) PMID:14681479
- Crabp1: (TS22, RNA in situ) PMID:14681479
- Kcnd3: (TS25, RT-PCR) PMID:16985003; (TS28, RT-PCR) PMID:16985003; 1 more
- Tnnt2: (TS28, RT-PCR) PMID:29107716; (TS27, immunohistochemistry) PMID:41068075; 6 more
- Rrm1 (ribonucleotide reductase M1): (TS22, RNA in situ) PMID:14681479
- Grm3: (TS22, RNA in situ) PMID:17953485; (TS22, RNA in situ) PMID:14681479
- Plxnb1: (TS22, RNA in situ) PMID:14681479
- Pck2: (TS22, RNA in situ) PMID:14681479
- Acot2: (TS22, RNA in situ) PMID:14681479
- Sh3bgr: (TS22, RNA in situ) PMID:14681479; (TS22, RNA in situ) PMID:12466854
- Cbfb: (TS22, RNA in situ) PMID:14681479
- Sike1: (TS23, RNA in situ) PMID:21267068
- Tgfbr3: (TS23, RNA in situ) PMID:21267068
- Spa17: (TS23, RNA in situ) PMID:21267068
- Cth: (TS22, RNA in situ) PMID:14681479
- Kremen1: (TS22, RNA in situ) PMID:14681479
- Adcy5: (TS22, RNA in situ) PMID:14681479
- Cdk1: (TS22, RNA in situ) PMID:14681479
- Ckm: (TS23, RNA in situ) PMID:21267068; (TS22, RNA in situ) PMID:14681479
- Runx1t1: (TS22, RNA in situ) PMID:14681479
- Ntn1: (TS23, RNA in situ) PMID:21267068
- Myom1: (TS24, RT-PCR) PMID:18177667; (TS22, RNA in situ) PMID:14681479; 2 more
- Aldoa: (TS22, RNA in situ) PMID:14681479
- Inpp5f: (TS23, RNA in situ) PMID:21267068
- Atp1a1: (TS22, RNA in situ) PMID:14681479
- Spdef: (TS22, RNA in situ) PMID:14681479
- Atp5f1b: (TS22, RNA in situ) PMID:14681479
- Sox9: (TS22, RNA in situ) PMID:14681479
- Myl6: (TS28, western) PMID:8207020
- Pgam1: (TS22, RNA in situ) PMID:14681479
- Pip5k1a (phosphatidylinositol-4-phosphate 5-kinase, type 1 alpha): (TS22, RNA in situ) PMID:14681479
- Spast: (TS22, RNA in situ) PMID:14681479
- Morc3: (TS22, RNA in situ) PMID:12466854
- Arf3: (TS22, RNA in situ) PMID:14681479
- Pcdhg: (TS22, RNA in situ) PMID:14681479
- Serpinb5 (serine (or cysteine) peptidase inhibitor, clade B, member 5): (TS23, RNA in situ) PMID:21267068
- Cs: (TS22, RNA in situ) PMID:14681479
- P3h4: (TS22, RNA in situ) PMID:14681479
- Rxra: (TS21, RT-PCR) PMID:7926783; (TS20, RT-PCR) PMID:7926783
- 1600012H06Rik: (TS23, RNA in situ) PMID:21267068
- Miat: (TS28, RT-PCR) PMID:31678627; (TS24, RT-PCR) PMID:31678627; 4 more
- Plagl1 (pleiomorphic adenoma gene-like 1): (TS20, RNA in situ) PMID:15888726
- Ca2: (TS22, RNA in situ) PMID:14681479
- G3bp1: (TS22, RNA in situ) PMID:14681479
- Col2a1: (TS20, immunohistochemistry) PMID:12883905
- Abcd3: (TS22, RNA in situ) PMID:14681479
- Gas5: (TS22, RNA in situ) PMID:14681479
- Ntf3 (neurotrophin 3): (TS22, RNA in situ) PMID:14681479
- Pcx: (TS22, RNA in situ) PMID:14681479
- Kcnj5 (potassium inwardly-rectifying channel, subfamily J, member 5): (TS27, RT-PCR) PMID:16985003; (TS25, RT-PCR) PMID:16985003; 1 more
- Dazap1: (TS22, RNA in situ) PMID:14681479
- Clcn3: (TS27, RT-PCR) PMID:16985003; (TS28, RT-PCR) PMID:16985003; 1 more
- Cpt1b (carnitine palmitoyltransferase 1b, muscle): (TS22, RNA in situ) PMID:14681479
- Aff4 (AF4/FMR2 family, member 4): (TS22, RNA in situ) PMID:14681479
- Retreg1: (TS23, RNA in situ) PMID:21267068
- Csl: (TS22, RNA in situ) PMID:14681479
- Prmt2: (TS22, RNA in situ) PMID:14681479
- Atp5po: (TS22, RNA in situ) PMID:12466854
- Per2: (TS22, RNA in situ) PMID:14681479
- Cyp26a1: (TS22, RNA in situ) PMID:14681479
- Fgfr1: (TS22, RNA in situ) PMID:14681479
- Kdr: (TS22, RNA in situ) PMID:7681362; (TS20, RNA in situ) PMID:8356051; 2 more
- Chrm3 (cholinergic receptor, muscarinic 3, cardiac): (TS22, RNA in situ) PMID:14681479
- Kcnn2: (TS27, RT-PCR) PMID:16985003
- Atp8a1: (TS28, knock-in reporter)
- Ca8: (TS22, RNA in situ) PMID:14681479
- Idh3a: (TS23, RNA in situ) PMID:21267068; (TS22, RNA in situ) PMID:14681479
- Clcn6: (TS27, RT-PCR) PMID:16985003; (TS28, RT-PCR) PMID:16985003; 1 more
- Cct8 (chaperonin containing TCP1 subunit 8): (TS22, RNA in situ) PMID:12466854
- Rcan1: (TS22, RNA in situ) PMID:14681479
- Mcm5: (TS22, RNA in situ) PMID:14681479
- Hadha: (TS22, RNA in situ) PMID:14681479
- Uncx: (TS22, RNA in situ) PMID:14681479
- Uqcr10: (TS22, RNA in situ) PMID:14681479
- Nxpe2: (TS23, RNA in situ) PMID:21267068
- Smad1: (TS22, RNA in situ) PMID:14681479
- Col6a1 (collagen, type VI, alpha 1): (TS22, RNA in situ) PMID:14681479; (TS22, RNA in situ) PMID:12466854
- Gemin5: (TS19, RT-PCR) PMID:31366290
- Csrp2: (TS28, northern) PMID:9815145; (TS20, RNA in situ) PMID:9815145; 3 more
- Acadvl: (TS22, RNA in situ) PMID:14681479
- Hey2: (TS23, RNA in situ) PMID:21267068; (TS23, RNA in situ) PMID:10588864; 5 more
- Ednrb: (TS19, knock-in reporter) PMID:12812796; (TS23, RNA in situ) PMID:21267068
- Prrx2: (TS22, RNA in situ) PMID:14681479
- Slc22a17 (solute carrier family 22 (organic cation transporter), member 17): (TS22, RNA in situ) PMID:14681479
- Mylip: (TS22, RNA in situ) PMID:14681479
- Rnf11: (TS22, RNA in situ) PMID:14681479
- Pja2: (TS21, RT-PCR) PMID:26586428
- Crat: (TS22, RNA in situ) PMID:14681479
- Actn1: (TS28, RT-PCR) PMID:29107716; (TS27, western) PMID:31573406; 2 more
- D030025E07Rik: (TS27, RT-PCR) PMID:34861058; (TS24, RT-PCR) PMID:34861058; 4 more
- Ar: (TS24, RT-PCR) PMID:28806941; (TS22, RT-PCR) PMID:28806941; 3 more
- Gcnt1: (TS22, RNA in situ) PMID:14681479
- Bhlhe41: (TS22, RNA in situ) PMID:12175508; (TS24, RNA in situ) PMID:12175508; 1 more
- Hey1: (TS21, RT-PCR) PMID:19084512
- Ldb3: (TS22, RNA in situ) PMID:14681479
- Ctla2a: (TS23, RNA in situ) PMID:21267068
- 3110099E03Rik: (TS23, RNA in situ) PMID:21267068
- Cda: (TS22, RNA in situ) PMID:14681479
- Carmn: (TS26, RT-PCR) PMID:31678627; (TS22, RT-PCR) PMID:31678627; 4 more
- Ttc3: (TS22, RNA in situ) PMID:14681479
- Hcn1: (TS28, RT-PCR) PMID:16985003; (TS28, RT-PCR) PMID:29107716; 2 more
- Kars1 (lysyl-tRNA synthetase 1): (TS22, RNA in situ) PMID:14681479
- Ide: (TS22, RNA in situ) PMID:14681479
- Nek6: (TS22, RNA in situ) PMID:14681479
- Mapkapk2 (MAP kinase-activated protein kinase 2): (TS28, knock-in reporter)
- E2f6: (TS21, RT-PCR) PMID:26586428
- Scn1b: (TS25, immunohistochemistry) PMID:15721864; (TS27, RT-PCR) PMID:16985003; 2 more
- B4galt5: (TS22, RNA in situ) PMID:14681479
- Tm7sf3: (TS22, RNA in situ) PMID:14681479
- Arrdc1: (TS23, RNA in situ) PMID:21267068
- Srgap2: (TS23, RNA in situ) PMID:21267068
- Cox7b: (TS22, RNA in situ) PMID:14681479
- Smyd2: (TS28, western) PMID:20305823; (TS20, western) PMID:20305823; 7 more
- Ndufs1: (TS22, RNA in situ) PMID:14681479
- Chrnb2: (TS22, RNA in situ) PMID:14681479
- Pten: (TS22, RNA in situ) PMID:14681479; (TS27, western) PMID:20142475; 1 more
- Cfap410: (TS22, RNA in situ) PMID:12466854
- Ly76: (TS20, immunohistochemistry) PMID:10490101
- Mgp (matrix Gla protein): (TS22, RNA in situ) PMID:14681479
- Jam2: (TS22, RNA in situ) PMID:14681479
- Cux1: (TS22, RNA in situ) PMID:14681479
- Nts: (TS23, RNA in situ) PMID:21267068
- Ifngr2 (interferon gamma receptor 2): (TS22, RNA in situ) PMID:14681479; (TS22, RNA in situ) PMID:12466854
- Kcnj4: (TS25, RT-PCR) PMID:20798526; (TS25, western) PMID:20798526
- Memo1: (TS22, RNA in situ) PMID:12466854; (TS22, RNA in situ) PMID:14681479
- Arnt: (TS23, immunohistochemistry) PMID:11074397
- Zfpm2: (TS19, RNA in situ) PMID:10330188; (TS21, RNA in situ) PMID:11382775
- Lats2: (TS28, knock-in reporter)
- Chrm2: (TS27, RT-PCR) PMID:11448841
- Sfrp1 (secreted frizzled-related protein 1): (TS20, RNA in situ) PMID:10640709; (TS20, immunohistochemistry) PMID:10640709; 2 more
- Wnt4: (TS22, RNA in situ) PMID:14681479
- Bub1b: (TS22, RNA in situ) PMID:14681479
- Efna5: (TS22, RNA in situ) PMID:14681479
- Mtpn: (TS22, RNA in situ) PMID:14681479
- Sv2a: (TS22, RNA in situ) PMID:14681479
- Itga3: (TS22, RNA in situ) PMID:14681479
- Gsx1: (TS22, RNA in situ) PMID:14681479
- Slc10a3: (TS23, RNA in situ) PMID:21267068
- Man2b1: (TS22, RNA in situ) PMID:14681479
- Tle5: (TS22, RNA in situ) PMID:14681479
- Chchd10: (TS23, RNA in situ) PMID:21267068
- Ep300: (TS20, immunohistochemistry) PMID:19272189; (TS19, immunohistochemistry) PMID:19272189
- Idh1 (isocitrate dehydrogenase 1 (NADP+), soluble): (TS22, RNA in situ) PMID:14681479
- Dlst: (TS22, RNA in situ) PMID:14681479
- Upk1a: (TS23, RNA in situ) PMID:21267068
- Nkx2-4: (TS22, RNA in situ) PMID:14681479
- Cdca7: (TS22, RNA in situ) PMID:14681479
- Krtap11-1: (TS22, RNA in situ) PMID:12466854
- Gyg1: (TS23, RNA in situ) PMID:21267068; (TS22, RNA in situ) PMID:14681479
- Fzd10: (TS22, RNA in situ) PMID:14681479
- Actr10: (TS22, RNA in situ) PMID:14681479
- Dclk2: (TS22, RNA in situ) PMID:14681479
- Ifnar1: (TS22, RNA in situ) PMID:14681479; (TS22, RNA in situ) PMID:12466854
- Map3k12: (TS22, RNA in situ) PMID:14681479
- Setd5: (TS22, RNA in situ) PMID:14681479
- Zbtb20: (TS22, RNA in situ) PMID:14681479; (TS22, RNA in situ) PMID:17953485
- Sypl2: (TS28, RT-PCR) PMID:23715556; (TS27, RT-PCR) PMID:23715556
- Dusp16 (dual specificity phosphatase 16): (TS22, RNA in situ) PMID:14681479
- Tmod3: (TS22, RNA in situ) PMID:14681479
- Hmg20a: (TS23, RNA in situ) PMID:21267068
- Lmod3: (TS23, RNA in situ) PMID:21267068
- Ampd3: (TS23, RNA in situ) PMID:21267068
- D16Ertd472e: (TS22, RNA in situ) PMID:14681479
- Stmn4: (TS22, RNA in situ) PMID:14681479
- Ephb6 (Eph receptor B6): (TS22, RNA in situ) PMID:14681479
- Camk2d: (TS23, RNA in situ) PMID:21267068; (TS28, western) PMID:21737792
- Acadm: (TS22, RNA in situ) PMID:14681479; (TS21, RNA in situ) PMID:9425147
- Kcnip2: (TS27, RT-PCR) PMID:16985003; (TS28, RT-PCR) PMID:16985003; 1 more
- Fhl2: (TS22, RNA in situ) PMID:10906474
- Adora1: (TS27, RT-PCR) PMID:11448841
- Ndufab1: (TS22, RNA in situ) PMID:14681479
- Ptgds: (TS22, RNA in situ) PMID:14681479
- St6gal1: (TS22, RNA in situ) PMID:14681479
- Tpm1: (TS23, RNA in situ) PMID:21267068; (TS28, western) PMID:9400381; 1 more
- Gusb (glucuronidase, beta): (TS22, RNA in situ) PMID:14681479
- Trp53inp1: (TS22, RNA in situ) PMID:14681479
- Popdc1: (TS20, RNA in situ) PMID:10882522; (TS19, RNA in situ) PMID:10882522; 1 more
- Jun: (TS22, RNA in situ) PMID:14681479
- Coxfa4: (TS22, RNA in situ) PMID:14681479
- Rgs4: (TS28, knock-in reporter)
- Prkar1b: (TS22, RNA in situ) PMID:14681479
- Tnnc1: (TS21, RT-PCR) PMID:26586428; (TS20, RT-PCR) PMID:23369715; 1 more
- Epha4: (TS22, RNA in situ) PMID:14681479
- Hand1: (TS22, RNA in situ) PMID:14681479; (TS19, RT-PCR) PMID:31366290
- Tmpo: (TS22, RNA in situ) PMID:14681479
- Tab2: (TS22, RNA in situ) PMID:14681479
- Ppp1r16b: (TS23, RNA in situ) PMID:21267068
- Ccl8: (TS23, RNA in situ) PMID:21267068
- Kcnh2: (TS28, RNase protection) PMID:14643686; (TS25, RT-PCR) PMID:16985003; 4 more
- Vegfc: (TS21, western) PMID:30204931
- Casp4 (caspase 4, apoptosis-related cysteine peptidase): (TS23, RNA in situ) PMID:21267068
- Mecom: (TS22, RNA in situ) PMID:14681479
- Bub1 (BUB1, mitotic checkpoint serine/threonine kinase): (TS22, RNA in situ) PMID:14681479
- Esco2: (TS22, RNA in situ) PMID:14681479
- Kcnn1: (TS27, RT-PCR) PMID:16985003; (TS28, RT-PCR) PMID:16985003; 1 more
- Scaf4: (TS22, RNA in situ) PMID:14681479; (TS22, RNA in situ) PMID:12466854
- Actn2: (TS28, western) PMID:31573406; (TS20, RT-PCR) PMID:23369715; 3 more
- Rras2: (TS24, knock-in reporter) PMID:22535521
- Gm45188: (TS27, RT-PCR) PMID:34861058; (TS26, RT-PCR) PMID:34861058; 4 more
- Mfap3: (TS19, RT-PCR) PMID:31366290
- Mir449a: (TS24, RT-PCR) PMID:33179102; (TS27, RT-PCR) PMID:33179102; 1 more
- Vps26c: (TS22, RNA in situ) PMID:12466854; (TS22, RNA in situ) PMID:14681479
- Plod2: (TS22, RNA in situ) PMID:14681479
- Ganab: (TS22, RNA in situ) PMID:14681479
- Cisd1: (TS28, immunohistochemistry) PMID:17376863
- Crb1: (TS22, RNA in situ) PMID:14681479
- Fastkd2: (TS23, RNA in situ) PMID:21267068
- Cdh11: (TS22, RNA in situ) PMID:14681479
- Snap91: (TS23, RNA in situ) PMID:21267068
- Zfp207: (TS21, RT-PCR) PMID:26586428
- Sema3a: (TS22, RNA in situ) PMID:14681479
- Map3k5: (TS19, RNA in situ) PMID:17602894; (TS22, RNA in situ) PMID:14681479
- 5430431A17Rik: (TS23, RNA in situ) PMID:36877136; (TS21, RNA in situ) PMID:36877136
- Esrrg: (TS23, RT-PCR) PMID:34029594; (TS28, RT-PCR) PMID:34029594; 7 more
- Hgd: (TS22, RNA in situ) PMID:14681479
- Cdh1: (TS22, RNA in situ) PMID:14681479; (TS23, RNA in situ) PMID:21267068
- Actg2: (TS20, RT-PCR) PMID:23369715
- Psmc3: (TS22, RNA in situ) PMID:14681479
- Setd4: (TS22, RNA in situ) PMID:12466854
- Foxm1 (forkhead box M1): (TS22, RNA in situ) PMID:14681479
- Syt10: (TS22, RNA in situ) PMID:14681479
- Prkcb: (TS26, western) PMID:11668067; (TS27, western) PMID:11668067; 1 more
- Mmrn2: (TS28, RT-PCR) PMID:14996434; (TS27, RT-PCR) PMID:14996434
- mt-Atp6: (TS22, RNA in situ) PMID:14681479
- Cox4i2: (TS22, RNA in situ) PMID:14681479
- Elk3: (TS22, RNA in situ) PMID:14681479
- Bmi1: (TS22, RNA in situ) PMID:14681479
- Mmp15: (TS22, RNA in situ) PMID:14681479
- Mef2c: (TS19, immunohistochemistry) PMID:8817457; (TS22, RNA in situ) PMID:14681479; 1 more
- Rxrg (retinoid X receptor gamma): (TS22, RNA in situ) PMID:14681479
- Wif1: (TS22, RNA in situ) PMID:14681479
- Pank1: (TS22, RNA in situ) PMID:14681479
- Smim11: (TS22, RNA in situ) PMID:12466854; (TS22, RNA in situ) PMID:14681479
- Mir503hg: (TS23, RNA in situ) PMID:21267068; (TS19, RNA in situ) PMID:36929003
- Emilin1: (TS27, RT-PCR) PMID:14996434; (TS28, RT-PCR) PMID:14996434
- Atp5f1c: (TS22, RNA in situ) PMID:14681479
- Myh7b: (TS28, RT-PCR) PMID:20154144; (TS23, RNA in situ) PMID:21267068
- Ndufa10 (NADH:ubiquinone oxidoreductase subunit A10): (TS22, RNA in situ) PMID:14681479
- Sik1: (TS22, RNA in situ) PMID:14681479
- Syncrip: (TS22, RNA in situ) PMID:14681479
- Srgap3: (TS22, RNA in situ) PMID:14681479
- Nr2e1: (TS23, RNA in situ) PMID:21267068
- Prep: (TS23, RNA in situ) PMID:21267068
- Cyp39a1: (TS22, RNA in situ) PMID:14681479
- Ttn (titin): (TS28, western) PMID:32900999; (TS23, RNA in situ) PMID:21267068
- Lhx6 (LIM homeobox protein 6): (TS22, RNA in situ) PMID:14681479
- Apobec3: (TS22, RNA in situ) PMID:14681479
- Gm6676: (TS23, RNA in situ) PMID:21267068
- Gpx1: (TS22, RNA in situ) PMID:14681479
- Nr3c1: (TS28, RT-PCR) PMID:30698747
- Elovl5: (TS22, RNA in situ) PMID:14681479
- Otp: (TS22, RNA in situ) PMID:14681479
- Acaa2: (TS22, RNA in situ) PMID:14681479
- Mtmr2: (TS28, knock-in reporter)
- Uqcrq: (TS22, RNA in situ) PMID:14681479
- Prkag2 (protein kinase, AMP-activated, gamma 2 non-catalytic subunit): (TS20, immunohistochemistry) PMID:22683324; (TS19, immunohistochemistry) PMID:22683324; 1 more
- Pbxip1: (TS23, RNA in situ) PMID:21267068
- Pde10a: (TS22, RNA in situ) PMID:14681479
- Guk1: (TS22, RNA in situ) PMID:14681479
- Adam17: (TS24, immunohistochemistry) PMID:14499647
- Kcna2: (TS27, RT-PCR) PMID:16985003; (TS25, RT-PCR) PMID:16985003; 1 more
- Eeig1: (TS23, RNA in situ) PMID:21267068
- Tmeff1: (TS22, RNA in situ) PMID:14681479
- Tenm1: (TS22, RNA in situ) PMID:14681479
- Sorbs3: (TS23, RNA in situ) PMID:21267068
- Dars1: (TS22, RNA in situ) PMID:14681479
- Tsc22d1: (TS22, RNA in situ) PMID:14681479
- Pttg1ip: (TS22, RNA in situ) PMID:14681479; (TS22, RNA in situ) PMID:12466854
- Aebp1: (TS22, RNA in situ) PMID:14681479
- Foxj2: (TS22, RNA in situ) PMID:14681479
- Odc1: (TS22, RNA in situ) PMID:14681479
- Ets1: (TS22, RNA in situ) PMID:14681479
- Qki: (TS23, RNA in situ) PMID:21267068
- Col15a1: (TS26, immunohistochemistry) PMID:11827796; (TS22, immunohistochemistry) PMID:11827796; 1 more
- Slit2: (TS22, RNA in situ) PMID:14681479
- Cox6a2: (TS22, RNA in situ) PMID:14681479
- Adcy3: (TS22, RNA in situ) PMID:14681479
- Akt1: (TS21, western) PMID:15582777
- Pnrc1: (TS22, RNA in situ) PMID:14681479
- Btg3 (BTG anti-proliferation factor 3): (TS22, RNA in situ) PMID:14681479; (TS22, RNA in situ) PMID:12466854
- Ass1: (TS22, RNA in situ) PMID:14681479
- Gm44934: (TS27, RT-PCR) PMID:34861058; (TS28, RT-PCR) PMID:34861058; 4 more
- Iqcb1: (TS23, RNA in situ) PMID:21267068
- Alg2: (TS22, RNA in situ) PMID:14681479
- Ldhb: (TS23, RNA in situ) PMID:21267068; (TS22, RNA in situ) PMID:14681479
- Kif5b: (TS22, RNA in situ) PMID:14681479
- Farsa: (TS22, RNA in situ) PMID:14681479
- Emilin2: (TS28, RT-PCR) PMID:14996434; (TS27, RT-PCR) PMID:14996434
- Dusp1: (TS22, RNA in situ) PMID:14681479
- Cat: (TS22, RNA in situ) PMID:14681479
- Msln: (TS23, RNA in situ) PMID:21267068
- Fblim1: (TS21, RNA in situ) PMID:14757752
- Erg: (TS22, RNA in situ) PMID:14681479
- Entpd1: (TS22, RNA in situ) PMID:14681479
- Cnppd1: (TS23, RNA in situ) PMID:21267068
- Mapk3: (TS22, RNA in situ) PMID:14681479; (TS21, western) PMID:15582777
- Pde1a: (TS22, RNA in situ) PMID:14681479
- Ifnar2: (TS22, RNA in situ) PMID:12466854
- Pcbp3: (TS23, RNA in situ) PMID:21267068
- Cdkn1c: (TS22, western) PMID:24380855; (TS22, RNA in situ) PMID:14681479; 4 more
- Wnt9a: (TS22, RNA in situ) PMID:14681479
- Esrrb: (TS27, RT-PCR) PMID:34029594; (TS28, RT-PCR) PMID:34029594; 5 more
- Galnt3: (TS22, RNA in situ) PMID:14681479
- Comt (catechol-O-methyltransferase): (TS22, RNA in situ) PMID:14681479
- Ndufa13: (TS22, RNA in situ) PMID:14681479
- Zeb2: (TS24, RNA in situ) PMID:15006694; (TS22, RNA in situ) PMID:14681479
- Siah1b: (TS22, RNA in situ) PMID:14681479
- Mars1: (TS22, RNA in situ) PMID:14681479
- Nf2: (TS22, RNA in situ) PMID:14681479
- Galk2: (TS22, RNA in situ) PMID:14681479
- Ryr2: (TS28, western) PMID:14963485; (TS25, RT-PCR) PMID:16985003; 2 more
- Ywhag: (TS22, RNA in situ) PMID:14681479
- Zfp972: (TS23, RNA in situ) PMID:21267068
- Pde4d: (TS22, RNA in situ) PMID:14681479
- Atf6b: (TS22, RNA in situ) PMID:14681479
- Mcm3ap: (TS22, RNA in situ) PMID:12466854
- Nudt2: (TS22, RNA in situ) PMID:14681479
- Hopx (HOP homeobox): (TS19, knock-in reporter) PMID:12297045; (TS22, RNA in situ) PMID:12297046; 3 more
- Sema3c: (TS22, RNA in situ) PMID:14681479
- Snw1: (TS22, RNA in situ) PMID:14681479
- Tcf7: (TS22, RNA in situ) PMID:14681479
- Mdh1 (malate dehydrogenase 1, NAD (soluble)): (TS22, RNA in situ) PMID:14681479
- Scn4a: (TS27, RT-PCR) PMID:16985003; (TS25, RT-PCR) PMID:16985003; 1 more
- Myl7: (TS28, RT-PCR) PMID:8207020; (TS20, immunohistochemistry) PMID:9422794; 3 more
- Wnt8a: (TS22, RT-PCR) PMID:34861058; (TS28, RT-PCR) PMID:34861058; 4 more
- Chchd2: (TS23, RNA in situ) PMID:21267068
- Tle3: (TS22, RNA in situ) PMID:14681479
- Tnrc6a: (TS22, RNA in situ) PMID:14681479
- Emilin3: (TS27, RT-PCR) PMID:22334695
- Gata2: (TS22, RNA in situ) PMID:14681479
- Pla2g7: (TS22, RNA in situ) PMID:14681479
- Ache (acetylcholinesterase): (TS22, RNA in situ) PMID:14681479
- Atp5mg: (TS22, RNA in situ) PMID:14681479
- Hsf1: (TS19, immunohistochemistry) PMID:11032181
- Clu: (TS22, RNA in situ) PMID:14681479
- Atp5f1a: (TS22, RNA in situ) PMID:14681479
- Fam114a2 (family with sequence similarity 114, member A2): (TS19, RT-PCR) PMID:31366290
- Shc4: (TS20, immunohistochemistry) PMID:21117147
- Nr2f2: (TS21, RNA in situ) PMID:11382775; (TS22, RNA in situ) PMID:14681479
- Abcc5: (TS22, RNA in situ) PMID:14681479
- Pla2g2e: (TS22, RT-PCR) PMID:16894625
- 4930555G01Rik: (TS23, RNA in situ) PMID:21267068
- Pla2g4e: (TS22, RNA in situ) PMID:14681479
- Wnt16 (WNT family member 16): (TS22, RNA in situ) PMID:14681479
- Epha7: (TS22, RNA in situ) PMID:14681479
- Uchl1: (TS22, RNA in situ) PMID:14681479
- Ugt2b34: (TS22, RNA in situ) PMID:14681479
- Lcat: (TS23, RNA in situ) PMID:21267068; (TS22, RNA in situ) PMID:14681479
- Cox5a: (TS22, RNA in situ) PMID:14681479
- Cradd: (TS19, knock-in reporter) PMID:15865046
- Cbx5 (chromobox 5): (TS22, RNA in situ) PMID:14681479
- Atp5pf: (TS22, RNA in situ) PMID:12466854; (TS22, RNA in situ) PMID:14681479
- Sh2d4b: (TS23, RNA in situ) PMID:21267068
- Tcf7l2: (TS22, RNA in situ) PMID:14681479; (TS22, RNA in situ) PMID:17953485
- Runx2 (runt related transcription factor 2): (TS22, RNA in situ) PMID:14681479
- Gal3st1: (TS23, RNA in situ) PMID:21267068
- Papola: (TS22, RNA in situ) PMID:14681479
- Ca10 (carbonic anhydrase 10): (TS22, RNA in situ) PMID:14681479

Further genes annotated to more specific terms (217):
Rab39b, Hsp90b1, Coq7, Irx5, Timp4, C3, Rapgef5, Ror2, Sdcbp, Runx1, Notch2, Serpinb9b, Kank1, Gja4, Tjp1, Sall4, Kit, Ptn, Irx6, Cacnb1, Coq8b, Dpf3, Adamts6, Fam124b, Irx3,
Srf, Fn1, Hacd1, Des, Bmx, Fhod3, Tia1, Npr3, Gsc, Angpt1, Ednra, Rnf4, Coq6, Tnxb, Coq4, Flna, Calu, Eng, Tll1, Armh4, S1pr1, Sgo1, Col14a1, Trav7d-6, Tgfb2,
Epcip, Col1a1, Jag1, Cybb, Rarb, Atf4, Ltbp1, Smad2, Crybg1, Fmod, Pdss2, Atic, Col5a1, Nhs, Dstyk, Tmed2, Fgf13, Timm23, Myoz2, Tubb3, Prss50, Echs1, F3, Mir128-2, Plxna2,
Atp1a3, Fgf16, Thbd, Trim55, mt-Co2, Shroom3, Col8a2, Mir1a-1, Kirrel1, Rhot2, Has1, Cacnb4, Sinhcaf, Lum, Dag1, Id3, Dgkq, Col8a1, Megf8, Col11a1, Mib1, Dchs1, Wdtc1, Pdgfb, Hmgn2,
Gadd45a, Tek, Mir1a-2, Bgn, Lgr4, Grk2, Srsf10, Nebl, Mt1, Tead2, Wdr1, Etv5, Col3a1, Mir128-1, Meox2, Tbx18, Grb10, Meis1, Col1a2, Ephb4, Tagln, Etv4, Plekhg5, Pdha2, Coq8a,
Crim1, Ank3, Rhot1, Nrp1, Agrn, Mir1b, Sh3pxd2b, Fzd8, Stc1, Fabp4, Pdlim1, Pcna, Dmpk, Matr3, Tgfbr2, Glis1, Pdgfrb, Sf3b4, Vsnl1, Trpv1, Myzap, Irf2bp2, Ahsg, Bax, Ctnna3,
Pdgfa, Tagln2, Etv1, Chrd, Ism1, Nfatc1, Abhd2, Mkln1, Nrg1, Hspa5, Coq3, Pcgf1, Coq2, Popdc3, Ndufb8, Itga7, Aimp1, Adamts15, Ncoa4, Slc18a3, Itgb1, Scpep1, Npr1, Vasn, Tac1,
Spred2, Coq10a, Esam, En1, Adgre1, Has3, Coq5, Th, Adm, Ahnak, Bcl2, Mycn, Cfh, Crabp2, Igsf8, Trim72, Slc1a5, Nox4, Lmcd1, Pdss1, Per1, Nat1, Flt4, Coq9, Coq10b,
Ptprk, H2ax, Akap9, Wscd1, Pald1, Lbh, Nbn, Plvap, Has2, Lbx1, Arf6, Tacc1, Cthrc1, Itgbl1, Speg, Snrk, Naca
